USP7 (Homo sapiens): relations recorded in curated interaction databases (part 2 of 2)

USP7 interacts with NUMA1 (BioGRID) [PMID 36243803]; NUP98 (IntAct/BioGRID) [PMID 19615732]; NUPR1 (BioGRID) [PMID 32780723]; OCRL (IntAct) [PMID 25107275]; OGDH (BioGRID) [PMID 36243803]; OGFR (BioGRID) [PMID 22863883]; OGT (BioGRID) [PMID 26678539]; OSBP (BioGRID) [PMID 35831314]; OTOF (BioGRID) [PMID 36243803]; OTUD4 (BioGRID) [PMID 25944111]; OVCH1 (BioGRID) [PMID 36243803]; OVOL2 (BioGRID) [PMID 33961781]; PABPC1 (BioGRID) [PMID 36243803]; PAK5 (IntAct/BioGRID) [PMID 28514442]; PAK6 (IntAct/BioGRID) [PMID 32707033]; PARP1 (BioGRID) [PMID 35013556, 36243803]; PBRM1 (BioGRID) [PMID 36243803]; PC (BioGRID) [PMID 36243803]; PCARE (BioGRID) [PMID 36243803]; PCGF1 (IntAct/BioGRID) [PMID 22325352, 26496610, 26687479, 27705803, 33961781]; PCGF2 (IntAct/BioGRID) [PMID 20601937]; PCGF3 (BioGRID) [PMID 22325352]; PCGF6 (IntAct/BioGRID) [PMID 28514442, 33961781]; PDCD6IP (BioGRID) [PMID 17927229]; PDE3A (BioGRID) [PMID 36243803].
USP7 interacts with PDPK1 (IntAct/BioGRID) [PMID 31980649]; PEG3 (IntAct/BioGRID/HPRD) [PMID 16713569]; PELP1 (BioGRID) [PMID 36243803]; PEPD (IntAct/DIP/BioGRID) [PMID 18330356]; PES1 (BioGRID) [PMID 36243803]; PGRMC1 (BioGRID) [PMID 31067491]; PHF7 (IntAct/BioGRID) [PMID 26186194, 28514442, 33961781]; PHF8 (BioGRID) [PMID 27183383, 33961781]; PHGDH (IntAct/BioGRID) [PMID 26344197, 28877994]; PHIP (BioGRID) [PMID 29089422]; PHLDB2 (IntAct/BioGRID) [PMID 21988832, 26496610]; PICK1 (IntAct/BioGRID/HPRD) [PMID 16713569]; PIH1D1 (BioGRID) [PMID 28515276]; PIK3R4 (BioGRID) [PMID 36736316]; PIP (BioGRID) [PMID 36243803]; PIP4K2C (BioGRID) [PMID 35831314]; PITPNB (BioGRID) [PMID 25925205]; PJA1 (IntAct/BioGRID) [PMID 22626734, 28514442, 33961781]; PKM (BioGRID) [PMID 25695607, 32545446]; PKP2 (BioGRID) [PMID 33742119]; PKP4 (IntAct/BioGRID) [PMID 26496610]; PLA2G2A (BioGRID) [PMID 22118674]; PLCH1 (BioGRID) [PMID 36243803]; PLEC (BioGRID) [PMID 36243803]; PLEKHA4 (BioGRID) [PMID 31091453].
USP7 interacts with PLEKHA7 (IntAct) [PMID 28877994]; PLEKHG5 (IntAct/BioGRID) [PMID 28514442]; PLEKHO1 (IntAct/BioGRID/HPRD) [PMID 16713569, 28514442]; PLK1 (BioGRID) [PMID 31730000]; PML (IntAct/BioGRID) [PMID 20719947, 21305000, 23208507, 26496610, 34795231]; PNMA1 (HPRD) [PMID 14676191]; PNMA2 (HPRD) [PMID 14676191]; PNN (BioGRID) [PMID 36243803]; PNPLA4 (BioGRID) [PMID 36243803]; POLH (BioGRID) [PMID 25435364, 31796584]; POLI (BioGRID) [PMID 33279577]; POLR1G (BioGRID) [PMID 34079125]; POP1 (BioGRID) [PMID 36243803]; POTEB3 (IntAct/BioGRID) [PMID 28514442]; POTEC (IntAct/BioGRID) [PMID 28514442, 33961781]; POTEG (BioGRID) [PMID 33961781]; POU5F1 (BioGRID) [PMID 26687479]; PPARG (BioGRID) [PMID 24072712]; PPFIA1 (BioGRID) [PMID 36243803]; PPIL4 (IntAct/BioGRID) [PMID 19615732, 26496610, 30367141, 30804394]; PPIP5K1 (BioGRID) [PMID 36243803]; PPL (IntAct/BioGRID/HPRD) [PMID 16713569]; PPM1G (IntAct/BioGRID) [PMID 19615732, 22361354, 27880917, 30367141, 30804394, 35271311]; PPP1CC (BioGRID) [PMID 30344098]; PPP1R12A (BioGRID) [PMID 36243803].
USP7 interacts with PPP1R14B (BioGRID) [PMID 36484700]; PPP1R7 (BioGRID) [PMID 26344197]; PPP2CA (BioGRID) [PMID 25695607, 33856059]; PPP2CB (HPRD) [PMID 14676191]; PPP2R1A (BioGRID/HPRD) [PMID 14676191, 33856059]; PPP2R5A (BioGRID) [PMID 36243803]; PPP6C (BioGRID) [PMID 22863883]; PPP6R3 (BioGRID) [PMID 22863883]; PRDM16 (BioGRID) [PMID 36243803]; PRKCI (IntAct/BioGRID/HPRD) [PMID 14676191, 31980649]; PRKN (BioGRID) [PMID 35509820]; PRMT1 (BioGRID) [PMID 34619150]; PRPF19 (BioGRID) [PMID 36243803]; PRPF40A (BioGRID) [PMID 36243803]; PRPF8 (BioGRID) [PMID 36243803]; PRR12 (BioGRID) [PMID 22939629]; PSIP1 (BioGRID) [PMID 36243803]; PSMA2 (BioGRID) [PMID 19193609]; PSMA3 (BioGRID) [PMID 19193609]; PSMA5 (BioGRID) [PMID 19193609]; PSMB4 (BioGRID) [PMID 19193609]; PSMB5 (BioGRID) [PMID 19193609]; PSMB6 (BioGRID) [PMID 19193609]; PSMB8 (BioGRID) [PMID 19193609]; PSMD2 (BioGRID) [PMID 34619150].
USP7 interacts with PSMD4 (BioGRID) [PMID 31647545, 31775559, 34619150]; PTEN (IntAct/DIP/BioGRID) [PMID 18716620, 24063548, 24270891, 26280536, 29117568, 31685992]; PWP1 (BioGRID) [PMID 36243803]; PXN (IntAct/BioGRID) [PMID 31980649]; PYHIN1 (IntAct/BioGRID) [PMID 25665578, 28077445]; RAD18 (BioGRID) [PMID 25961918, 31796584]; RAD50 (BioGRID) [PMID 30179224, 36243803]; RADIL (BioGRID/HPRD) [PMID 16713569]; RAE1 (IntAct/BioGRID) [PMID 19615732]; RAF1 (BioGRID) [PMID 35948545]; RAI14 (BioGRID) [PMID 36243803]; RAMP3 (HPRD) [PMID 14676191]; RANBP9 (BioGRID) [PMID 34383978]; RARA (BioGRID) [PMID 23208507]; RASSF1 (IntAct/HPRD) [PMID 18566590]; RB1 (IntAct/BioGRID) [PMID 24823443]; RBBP4 (BioGRID) [PMID 36243803]; RBCK1 (BioGRID) [PMID 23105109]; RBM11 (BioGRID) [PMID 26186194, 33961781]; RBM14 (BioGRID) [PMID 35271311]; RBM15 (BioGRID) [PMID 36243803]; RBM39 (BioGRID) [PMID 36243803]; RBM45 (IntAct/BioGRID) [PMID 26979993]; RBMX (BioGRID) [PMID 35831314]; RBPJ (IntAct/BioGRID) [PMID 26186194, 28514442].
USP7 interacts with RCC2 (BioGRID) [PMID 36243803]; RECQL4 (BioGRID) [PMID 29229926, 34921745]; REL (BioGRID) [PMID 32587091]; RELA (BioGRID) [PMID 23267096, 32587091]; RELB (IntAct/BioGRID) [PMID 14743216, 32587091]; RFC1 (BioGRID) [PMID 36243803]; RFFL (BioGRID) [PMID 22626734]; RGPD8 (BioGRID) [PMID 36243803]; RING1 (IntAct/BioGRID) [PMID 20601937, 20800574, 26496610, 33849069]; RNF11 (BioGRID) [PMID 23751493]; RNF126 (BioGRID) [PMID 26508657]; RNF168 (BioGRID) [PMID 25894431]; RNF169 (IntAct/BioGRID) [PMID 26496610, 28325877, 30773093]; RNF2 (IntAct/BioGRID) [PMID 20601937, 20800574, 22325352, 24457600, 25605328, 26496610]; RNF220 (IntAct/BioGRID/HPRD) [PMID 16713569, 19615732, 25266658]; RNF41 (HPRD) [PMID 14676191]; RNF6 (BioGRID) [PMID 35926709]; RNPS1 (IntAct/BioGRID) [PMID 17353931]; RPA1 (BioGRID) [PMID 24332808]; RPA2 (BioGRID) [PMID 24332808]; RPA3 (BioGRID) [PMID 24332808]; RPL26 (BioGRID) [PMID 34619150]; RPL7A (BioGRID) [PMID 36243803]; RPLP0 (BioGRID) [PMID 36243803]; RPN1 (IntAct) [PMID 28877994].
USP7 interacts with RPRD1B (IntAct) [PMID 28877994]; RPS18 (DIP) [PMID 26596467]; RPS27A (DIP/BioGRID) [PMID 14506283, 22056774, 25621951, 26950370]; RPS3 (BioGRID) [PMID 34619150, 36243803]; RPS4X (BioGRID) [PMID 36243803]; RPS6 (BioGRID) [PMID 36243803]; RPS6KB2 (BioGRID) [PMID 25324306]; RPSA (IntAct) [PMID 28877994]; RRBP1 (IntAct) [PMID 28877994]; RSBN1 (IntAct/BioGRID) [PMID 28514442]; RSL1D1 (BioGRID) [PMID 36243803]; RSPH1 (IntAct) [PMID 35914814]; RSPRY1 (IntAct) [PMID 28877994]; RUFY1 (BioGRID) [PMID 36282215]; RUVBL2 (IntAct/BioGRID) [PMID 17353931]; RYBP (IntAct/BioGRID) [PMID 22325352, 26186194, 28514442, 33961781]; SAFB (IntAct) [PMID 28877994]; SALL1 (IntAct/BioGRID) [PMID 35044719]; SAP130 (IntAct/BioGRID) [PMID 35044719]; SAP30BP (IntAct/BioGRID) [PMID 35044719]; SCML2 (IntAct/DIP/BioGRID) [PMID 19615732, 25605328, 26496610, 26950370, 31043422, 35271311]; SDC4 (IntAct) [PMID 28877994]; SDK2 (BioGRID) [PMID 36243803]; SEC13 (IntAct) [PMID 28877994]; SEC23A (IntAct) [PMID 28877994].
USP7 interacts with SEC23B (IntAct) [PMID 28877994]; SEC24C (IntAct) [PMID 28877994]; SEH1L (IntAct) [PMID 28877994]; SEM1 (IntAct/BioGRID) [PMID 24811749]; SEMA7A (IntAct) [PMID 28877994]; SENP1 (BioGRID) [PMID 36243803]; SEPHS1 (IntAct) [PMID 28877994]; SEPTIN2 (IntAct) [PMID 28877994]; SEPTIN7 (IntAct) [PMID 28877994]; SERBP1 (BioGRID) [PMID 36243803]; SERPINH1 (IntAct) [PMID 28877994]; SET (IntAct) [PMID 28877994]; SETD1A (IntAct) [PMID 28877994]; SF1 (IntAct) [PMID 28877994]; SF3B1 (BioGRID) [PMID 36243803]; SF3B2 (BioGRID) [PMID 36243803]; SF3B3 (BioGRID) [PMID 25925205, 36243803]; SFN (BioGRID) [PMID 35831314]; SFPQ (IntAct) [PMID 28877994]; SGF29 (IntAct) [PMID 28877994]; SGTA (IntAct) [PMID 28877994]; SH3GL1 (IntAct) [PMID 28877994]; SH3GLB1 (IntAct/BioGRID) [PMID 20562859]; SH3KBP1 (IntAct/BioGRID) [PMID 28877994, 31980649]; SHC1 (IntAct/BioGRID) [PMID 31980649].
USP7 interacts with SHKBP1 (IntAct) [PMID 28877994]; SHOC2 (BioGRID) [PMID 34553755]; SIPA1L3 (IntAct) [PMID 28877994]; SIRT1 (BioGRID) [PMID 31502386]; SIRT5 (BioGRID) [PMID 35770730]; SIRT6 (BioGRID) [PMID 24169447]; SIRT7 (BioGRID) [PMID 22586326, 28655758, 32711345]; SKP1 (BioGRID) [PMID 33961781]; SKP2 (BioGRID) [PMID 34237211]; SLBP (IntAct) [PMID 28877994]; SLC15A1 (BioGRID) [PMID 36243803]; SLC25A15 (HPRD) [PMID 16713569]; SLC38A6 (BioGRID) [PMID 36243803]; SLC4A5 (BioGRID) [PMID 36243803]; SLC9A3 (BioGRID) [PMID 33095475]; SLIT2 (BioGRID) [PMID 36243803]; SMAD2 (BioGRID) [PMID 31130994]; SMAD3 (IntAct/BioGRID) [PMID 18729074, 21988832, 34580281]; SMAD4 (BioGRID) [PMID 31130994]; SMARCA4 (BioGRID/HPRD) [PMID 14676191, 36243803]; SMARCA5 (BioGRID) [PMID 36243803]; SMARCAD1 (BioGRID) [PMID 21549307]; SMARCC1 (BioGRID) [PMID 36243803]; SMARCC2 (BioGRID) [PMID 36243803]; SMN1 (IntAct) [PMID 28877994].
USP7 interacts with SMN2 (IntAct) [PMID 28877994]; SMTN (IntAct) [PMID 28877994]; SNAI1 (BioGRID) [PMID 28067227, 31911859]; SNCA (BioGRID) [PMID 27444016]; SNPH (BioGRID) [PMID 29898993]; SNRNP200 (BioGRID) [PMID 36243803]; SNRNP70 (IntAct/BioGRID) [PMID 28877994, 36243803]; SNRPD1 (BioGRID) [PMID 26344197]; SNW1 (IntAct) [PMID 28877994]; SNX25 (BioGRID) [PMID 36243803]; SNX27 (BioGRID) [PMID 34315543]; SNX9 (IntAct) [PMID 28877994]; SOCS1 (BioGRID) [PMID 31691271]; SORBS1 (IntAct) [PMID 28877994]; SORBS2 (IntAct) [PMID 28877994]; SOX2 (IntAct/BioGRID) [PMID 23667531, 34732716]; SOX6 (IntAct/BioGRID) [PMID 35140242]; SP1 (IntAct/BioGRID) [PMID 35140242]; SP110 (BioGRID) [PMID 25925205]; SP4 (IntAct/BioGRID) [PMID 35044719]; SPANXN4 (BioGRID) [PMID 33961781]; SPDYE4 (IntAct) [PMID 35016035]; SPG21 (BioGRID) [PMID 35831314]; SPINT1 (IntAct) [PMID 28877994]; SPRR2B (BioGRID) [PMID 29581288].
USP7 interacts with SPTAN1 (IntAct/BioGRID) [PMID 28877994, 35831314]; SPTBN1 (IntAct/BioGRID) [PMID 28877994, 35831314]; SQSTM1 (IntAct) [PMID 28877994]; SRC (IntAct/BioGRID) [PMID 28877994, 31980649]; SREBF1 (BioGRID) [PMID 33040080]; SRP68 (IntAct/BioGRID) [PMID 19615732]; SRPK1 (BioGRID) [PMID 36243803]; SRRM1 (BioGRID) [PMID 36243803]; SRRM2 (IntAct/BioGRID) [PMID 28877994, 36243803]; SRRT (IntAct) [PMID 28877994]; SRSF4 (BioGRID) [PMID 36243803]; SSR1 (IntAct) [PMID 28877994]; ST13 (BioGRID) [PMID 35831314]; STAU1 (BioGRID) [PMID 36243803]; STIL (IntAct/BioGRID) [PMID 26496610]; STIP1 (BioGRID) [PMID 33239621]; STK32B (IntAct/BioGRID) [PMID 32707033]; STOML2 (IntAct) [PMID 28877994]; STON2 (IntAct) [PMID 28877994]; STUB1 (BioGRID) [PMID 35831314]; STYX (IntAct/BioGRID) [PMID 27880917]; SUMO2 (BioGRID) [PMID 26950370, 32786267, 33006472]; SUPT16H (BioGRID) [PMID 36243803]; SUV39H1 (BioGRID) [PMID 26971997]; SUZ12 (BioGRID) [PMID 20800574, 27634302, 33849069].
USP7 interacts with SVIL (BioGRID) [PMID 23382381]; SYCP1 (BioGRID) [PMID 36243803]; SYNE1 (BioGRID) [PMID 36243803]; SYNE2 (BioGRID) [PMID 36243803]; SYT14 (IntAct/BioGRID) [PMID 35044719]; SYVN1 (IntAct/BioGRID/HPRD) [PMID 16713569]; TANK (HPRD) [PMID 11279055]; TBC1D22B (IntAct) [PMID 23572552]; TBCB (IntAct/BioGRID/HPRD) [PMID 16713569]; TBP (IntAct) [PMID 20601937]; TBX3 (BioGRID) [PMID 32966862]; TCEAL1 (IntAct/BioGRID) [PMID 19615732, 26186194, 28514442, 33961781]; TCEAL2 (BioGRID) [PMID 33961781]; TCEAL4 (IntAct/BioGRID) [PMID 19615732, 26496610, 30367141, 30804394]; TCEAL5 (BioGRID) [PMID 33961781]; TCF12 (BioGRID) [PMID 33664368]; TCF20 (IntAct/BioGRID) [PMID 26496610]; TCF25 (IntAct/BioGRID) [PMID 28514442, 33961781]; TCF3 (BioGRID) [PMID 33664368]; TCF7L2 (IntAct/BioGRID) [PMID 30833792]; TERT (BioGRID) [PMID 36243803]; TEX15 (BioGRID) [PMID 36243803]; TFIP11 (BioGRID) [PMID 26460617, 35831314]; THOC2 (BioGRID) [PMID 26344197, 36243803]; THRAP3 (BioGRID) [PMID 36243803].
USP7 interacts with THTPA (BioGRID) [PMID 22939629]; TIPARP (BioGRID) [PMID 35439318]; TMEM87A (BioGRID) [PMID 25925205]; TMF1 (IntAct/BioGRID) [PMID 26496610]; TMPO (IntAct/BioGRID/HPRD) [PMID 16713569, 26496610, 28902428, 30804394, 36243803]; TNIP2 (BioGRID) [PMID 25925205]; TNPO3 (BioGRID) [PMID 36243803]; TOP2A (BioGRID) [PMID 36243803]; TOP2B (BioGRID) [PMID 36243803]; TOP3B (BioGRID) [PMID 35748872]; TP53 (BIND/IntAct/DIP/BioGRID/HPRD) [PMID 11923872, 14506283, 15916963, 16402859, 16474402, 16845383 and 30 more]; TPM4 (BioGRID) [PMID 36243803]; TPP1 (BioGRID) [PMID 25172512]; TPR (BioGRID) [PMID 36243803]; TPT1 (BioGRID) [PMID 28846114]; TPX2 (BioGRID) [PMID 36243803]; TRAF1 (BioGRID/HPRD) [PMID 11279055, 31666375]; TRAF2 (BioGRID/HPRD) [PMID 11279055, 31666375]; TRAF3 (BioGRID/HPRD) [PMID 11279055, 31666375]; TRAF4 (BioGRID/HPRD) [PMID 11279055, 23388826, 31666375, 35895752]; TRAF5 (BioGRID/HPRD) [PMID 11279055, 31666375]; TRAF6 (BioGRID/HPRD) [PMID 11279055, 18952891, 20622874, 31666375]; TRAIP (BioGRID) [PMID 27462463]; TRAP1 (BioGRID) [PMID 22863883]; TRIM11 (BioGRID) [PMID 29581427].
USP7 interacts with TRIM22 (IntAct/BioGRID/HPRD) [PMID 16713569]; TRIM25 (BioGRID) [PMID 29117863]; TRIM27 (IntAct/BioGRID) [PMID 23105109, 24144979, 26496610, 29688809, 35753056, 36243803]; TRIM31 (BioGRID) [PMID 23105109]; TRIM33 (BioGRID) [PMID 36261009]; TRIM35 (IntAct/BioGRID) [PMID 28514442]; TRIM54 (BioGRID) [PMID 22626734]; TRIM55 (BioGRID) [PMID 22626734]; TRIM63 (BioGRID) [PMID 22626734]; TRIM67 (BioGRID) [PMID 36215168]; TRIM8 (BioGRID) [PMID 21988832, 23105109]; TRIP12 (IntAct/BioGRID) [PMID 19615732, 27800609, 30367141, 30804394, 36243803]; TRO (IntAct/BioGRID/HPRD) [PMID 16713569]; TRRAP (BioGRID) [PMID 25925205]; TSC22D2 (IntAct/BioGRID) [PMID 35044719]; TSEN15 (IntAct/BioGRID) [PMID 28514442, 33961781]; TSPY1 (BioGRID) [PMID 29748603]; TSPYL5 (IntAct/BioGRID) [PMID 21170034, 29748603]; TTK (BioGRID) [PMID 36736316]; TTN (BioGRID) [PMID 36243803]; TULP3 (IntAct/BioGRID) [PMID 28514442, 33961781]; TXNL1 (BioGRID) [PMID 22939629]; U2AF2 (BioGRID) [PMID 36243803]; UBA52 (BIND/DIP/BioGRID) [PMID 12507430, 14506283, 22056774, 25621951, 26950370]; UBAC1 (IntAct/BioGRID) [PMID 22939629, 31413325].
USP7 interacts with UBAP2 (IntAct/BioGRID) [PMID 35044719]; UBB (IntAct/DIP/BioGRID) [PMID 12507430, 14506283, 22056774, 25621951, 26950370, 27452404]; UBC (IntAct/DIP/BioGRID) [PMID 14506283, 17651432, 20622874, 22056774, 22195557, 23287719 and 14 more]; UBD (BioGRID) [PMID 36152057]; UBE2D3 (BioGRID) [PMID 26299963]; UBE2E1 (BioGRID) [PMID 23603909, 28073915]; UBE2E3 (IntAct/BioGRID) [PMID 28514442]; UBE2O (BioGRID) [PMID 34921745, 36273042]; UBE2S (BioGRID) [PMID 20622874]; UBN1 (IntAct/BioGRID) [PMID 35044719]; UBTF (BioGRID) [PMID 36243803]; UHRF1 (IntAct/BioGRID) [PMID 21268065, 21745816, 22411829, 23297342, 24013172, 26046769 and 8 more]; UHRF2 (BioGRID) [PMID 23105109, 27114453, 27129234]; UMPS (BioGRID) [PMID 36243803]; UQCRFS1 (BioGRID) [PMID 22939629]; UQCRFS1P1 (BioGRID) [PMID 22939629]; USP11 (IntAct/BioGRID) [PMID 19615732, 20601937, 22411829, 26496610, 30367141, 30804394 and 2 more]; USP14 (IntAct/BioGRID) [PMID 19615732]; USP15 (BioGRID) [PMID 22626734, 28276505]; USP19 (IntAct/BioGRID) [PMID 19615732]; USP21 (BioGRID) [PMID 22626734]; USP24 (BioGRID) [PMID 30224337]; USP28 (BioGRID) [PMID 22626734]; USP44 (BioGRID) [PMID 32644293]; USP9X (DIP/BioGRID/HPRD) [PMID 14676191, 26596467, 30224337, 35926709].
USP7 interacts with UTP14C (BioGRID) [PMID 36243803]; UTRN (BioGRID) [PMID 25925205]; UTY (BioGRID) [PMID 36243803]; UVSSA (BioGRID) [PMID 22466611, 22902626, 27129218, 29323787, 32355176]; VAMP2 (BioGRID) [PMID 22939629]; VARS1 (BioGRID) [PMID 36243803]; VCP (BioGRID) [PMID 31775559]; VIM (BioGRID) [PMID 36243803]; VIRMA (BioGRID) [PMID 29507755, 36243803]; VPS13B (BioGRID) [PMID 36243803]; VPS29 (BioGRID) [PMID 23452853]; VPS35 (BioGRID) [PMID 36243803]; VPS53 (BioGRID) [PMID 22939629]; WDR1 (IntAct/BioGRID) [PMID 26496610, 32601462]; WDR5 (BioGRID) [PMID 33022573]; WDR74 (BioGRID) [PMID 22939629]; WDR76 (BioGRID) [PMID 27248496, 31353912]; WRAP53 (BioGRID) [PMID 28406480]; WTAP (IntAct/BioGRID) [PMID 29507755]; WWP2 (IntAct/BioGRID/HPRD) [PMID 16713569, 25071155]; WWTR1 (BioGRID) [PMID 35931679]; XIAP (BioGRID) [PMID 36243803]; XPC (BioGRID) [PMID 25118285, 31775559]; XPOT (BioGRID) [PMID 22939629]; XRCC4 (BioGRID) [PMID 22939629].
USP7 interacts with XRN2 (BioGRID) [PMID 36243803]; YAF2 (IntAct/BioGRID) [PMID 22325352, 27684187, 28514442, 33961781]; YBX3 (IntAct/BioGRID) [PMID 26496610]; YLPM1 (IntAct/BioGRID) [PMID 19615732]; YWHAH (HPRD) [PMID 14676191]; YWHAZ (HPRD) [PMID 14676191]; YY1 (BioGRID) [PMID 36243803]; ZBTB38 (BioGRID) [PMID 29490077]; ZBTB44 (IntAct/BioGRID) [PMID 26186194, 28514442]; ZC3H11A (BioGRID) [PMID 25925205]; ZC3HAV1 (BioGRID) [PMID 36243803]; ZCCHC8 (BioGRID) [PMID 22939629]; ZDHHC5 (IntAct) [PMID 31402609]; ZEB1 (BioGRID) [PMID 25086746, 29119051, 34462429]; ZFP2 (BioGRID) [PMID 25925205]; ZFR (IntAct/BioGRID) [PMID 35044719]; ZGRF1 (BioGRID) [PMID 36243803]; ZMIZ2 (BioGRID) [PMID 31527801]; ZMYM1 (IntAct/BioGRID) [PMID 35044719]; ZMYND8 (IntAct/BioGRID) [PMID 16713569]; ZNF169 (BioGRID) [PMID 25925205]; ZNF207 (IntAct/BioGRID) [PMID 19615732]; ZNF335 (BioGRID) [PMID 36243803]; ZNF394 (BioGRID) [PMID 25925205]; ZNF414 (BioGRID) [PMID 33961781].
USP7 interacts with ZNF423 (IntAct/BioGRID/HPRD) [PMID 16713569]; ZNF594 (BioGRID) [PMID 25925205]; ZNF609 (IntAct/BioGRID) [PMID 26496610]; ZNF638 (BioGRID) [PMID 33040080]; ZNF76 (IntAct/BioGRID) [PMID 32296183]; ZRANB1 (BioGRID) [PMID 35944360].
USP7 is in a complex with DAXX (CORUM) [PMID 16845383]; KMT2E (CORUM) [PMID 26678539]; MAGEL2 (CORUM) [PMID 26365382]; MDM2 (CORUM) [PMID 16845383, 26460617]; OGT (CORUM) [PMID 26678539]; TFIP11 (CORUM) [PMID 26460617]; TP53 (CORUM) [PMID 26460617, 29748603]; TRIM27 (CORUM) [PMID 26365382]; TSPY1 (CORUM) [PMID 29748603]; TSPYL5 (CORUM) [PMID 29748603].